# positive regulation of pre-miRNA processing

Organism: Mus musculus
Source: Gene Ontology annotations
Aspect: biological process
Evidence codes: IEA electronic annotation; ISO sequence orthology; ISS sequence or structural similarity

Any process that activates or increases the frequency, rate or extent of pre-microRNA processing.

Genes annotated directly (2):
- Dgcr8 (DGCR8, microprocessor complex subunit): involved in, IEA; ISO
- Trub1 (TruB pseudouridine (psi) synthase family member 1): involved in, ISS; IEA; ISO

Identifier: GO:2000633
Synonyms: positive regulation of miRNA maturation; positive regulation of pre-microRNA processing
Parent terms: is a positive regulation of miRNA processing; is a regulation of pre-miRNA processing
Regulates: positively regulates pre-miRNA processing
